Organism: Homo sapiens
Source: Harmonizome dataset Pathway Commons Protein-Protein Interactions
Set type: interacting protein
Association: protein-protein associations from low-throughput or high-throughput protein-protein interaction data
Measurement: association by data aggregation

Genes (71):
LIN52, SUV39H1, SMAD4, CDKN1B, CDK4, MYC, HDAC2, NCOR1, KMT2D, RBL2, RPLP2, TFDP2, ISCU, EP300, ARID1A, KAT5, EIF4H, CCND2, SLC4A2, PDAP1, TFDP1, CDK2, CCNA2, E2F1, CCND3,
HNF4A, SMARCC1, DNMT1, RBBP4, CCNE1, CREBBP, NSFL1C, E2F4, SMARCA2, RBL1, CDK6, RB1, BIRC5, CCND1, H4C6, SMAD3, HDAC1, LIN37, GOLGA4, LIN54, NPM1, HSBP1, UBC, MYBL2, SRP9,
CDK1, SMARCA4, HNRNPA2B1, STAT3, SIN3A, XPO1, ARID1B, CDKN1A, PRDX5, B2M, BRCC3, PARK7, TBL1XR1, HDAC3, MT1G, GSTM3, MYBL1, CCNE2, CSTB, LIN9, TMLHE

Gene list: E2F5
E2F transcription factor 5, p130-binding. The protein encoded by this gene is a member of the E2F family of transcription factors. The E2F family plays a crucial role in the control of cell cycle and action of tumor suppressor proteins and is also a target of the transforming proteins of small DNA tumor viruses. The E2F proteins contain several evolutionarily conserved domains that are present in most members of the family. These domains include a DNA binding domain, a dimerization domain which determines interaction with the differentiation regulated transcription factor proteins (DP), a transactivation domain enriched in acidic amino acids, and a tumor suppressor protein association domain which is embedded within the transactivation domain. This protein is differentially phosphorylated and is expressed in a wide variety of human tissues. It has higher identity to E2F4 than to other family members. Both this protein and E2F4 interact with tumor suppressor proteins p130 and p107, but not with pRB. Alternative splicing results in multiple variants encoding different isoforms. [provided by RefSeq, Jul 2008] (NCBI Entrez Gene Database, 1875)
Link: http://www.ncbi.nlm.nih.gov/gene/1875
